Hair whorls
Homo sapiens, DisGeNET, all sources

UMLS: C1185616
Class: Finding

Score 0.1 to 0.3 (9):
- CREBBP (CREB binding lysine acetyltransferase)
- EP300 (EP300 lysine acetyltransferase)
- FLNA (filamin A)
- PTCH1 (patched 1)
- SMC3 (structural maintenance of chromosomes 3)
- MED12 (mediator complex subunit 12)
- FOXP1 (forkhead box P1)
- AFG2A (AAA ATPase AFG2A)
- UBR1 (ubiquitin protein ligase E3 component n-recognin 1)
